GO term: spermine oxidase activity
Species: Gallus gallus
Database: Gene Ontology annotations
Description: Catalysis of the reaction: H2O + O2 + spermine = 3-aminopropanal + H2O2 + spermidine. Weak activity with N(1)-acetylspermine. The Arabidopsis thaliana enzyme converts norspermine to norspermidine.
Identifier: GO:0052901
Parent terms: is a polyamine oxidase activity
Aspect: molecular function
Evidence codes: IEA electronic annotation

Genes annotated directly (1):
- SMOX (spermine oxidase): enables, IEA
